Compound: DARIFENACIN
Species: Homo sapiens
Database: Probes & Drugs

Targets (5):
- CHRM1 (cholinergic receptor muscarinic 1): biochemical pActivity 8.26
- CHRM2 (cholinergic receptor muscarinic 2): biochemical pActivity 7.33
- CHRM3 (cholinergic receptor muscarinic 3): biochemical pActivity 9.08
- CHRM4 (cholinergic receptor muscarinic 4): biochemical pActivity 8.07
- CHRM5 (cholinergic receptor muscarinic 5): biochemical pActivity 8.64
